# negative regulation of smooth muscle cell differentiation (GO:0051151)

Organism: Homo sapiens
Source: miEAA, GO Annotations mature

microRNAs (1):
- hsa-miR-199b-5p
